GO term: lanosterol synthase activity
Species: Bos taurus
Database: Gene Ontology annotations
Description: Catalysis of the reaction: (S)-2,3-epoxysqualene = lanosterol. This is a cyclization reaction that forms the sterol nucleus.
Identifier: GO:0000250
Synonyms: 2,3-epoxysqualene-lanosterol cyclase activity; OSC; oxidosqualene-lanosterol cyclase activity; oxidosqualene:lanosterol cyclase activity
Parent terms: is a oxidosqualene cyclase activity
Aspect: molecular function
Evidence codes: IBA biological aspect of ancestor; IDA direct assay; IEA electronic annotation; ISS sequence or structural similarity

Genes annotated directly (1):
- LSS (lanosterol synthase): enables, IDA PMID:14678783; IEA; IBA; ISS
